Organism: Rattus norvegicus
Source: SMPDB, Enrichment Map gene sets
Note: members projected from human orthologs

Genes (61):
LOC100360522 Rps2 Fau Uba52 Rpl27a Rpl31 Rps20l2 Rpl18a Rplp2 Rpl37 Rps25 Rpl35a Rps27 Rps7 Rps16l1 Rpl13a Rpl27 Rps11 Rps26 Rps3a Rps15a Rpl7 Rps8 Rpl3 Rps6
Rpl15 Rpl32 Rpl30 Rps18l1 Rpl23a Rps29 Rpsa Rpl35 Rpl34 Rpl19 Dars1 Rpl18 Rpl10 Rpl11 Rpl17 Rps21 Rpl13 Rplp0 Rpl23 Rps10 Rps5 Rpl4 Rpl8l1 Rpl22 Rps3
Rpl24 Rps14 Rpl14 Rack1 Rpl26 Rps19 Rpl28 Rps17l2 Rps23 Rps12 Rpl39

Pathway: Protein Synthesis: Aspartic Acid
Identifier: SMP0111858
